Organism: Mus musculus
Source: Enrichr library MGI Mammalian Phenotype Level 4 2024
Set type: genes associated with a phenotype
Resource: http://www.informatics.jax.org/

Genes (19):
- Bmp5 (bone morphogenetic protein 5)
- Cacna1s (calcium channel, voltage-dependent, L type, alpha 1S subunit)
- Ccn2 (cellular communication network factor 2)
- Chuk (conserved helix-loop-helix ubiquitous kinase)
- En1 (engrailed 1)
- Fgfr2 (fibroblast growth factor receptor 2)
- Flnb (filamin, beta)
- Foxc1 (forkhead box C1)
- Fras1 (Fraser extracellular matrix complex subunit 1)
- Hoxb4 (homeobox B4)
- Hoxb9 (homeobox B9)
- Ift25 (intraflagellar transport 25)
- Rpl38 (ribosomal protein L38)
- Rps7 (ribosomal protein S7)
- Sox11 (SRY (sex determining region Y)-box 11)
- Sox9 (SRY (sex determining region Y)-box 9)
- Tasp1 (taspase, threonine aspartase 1)
- Vangl2 (VANGL planar cell polarity 2)
- Zeb1 (zinc finger E-box binding homeobox 1)

Gene list: Abnormal Sternebra Morphology MP:0004322
